Disease: Hypoplastic toenails
Species: Homo sapiens
Database: DisGeNET, all sources
UMLS: C1837279
Class: Finding

Score 0.1 to 0.3 (42):
- ATP6V1B2 (ATPase H+ transporting V1 subunit B2)
- COL11A1 (collagen type XI alpha 1 chain)
- CPT2 (carnitine palmitoyltransferase 2)
- DPH1 (diphthamide biosynthesis 1)
- ELN (elastin)
- EP300 (EP300 lysine acetyltransferase)
- EVC (EvC ciliary complex subunit 1)
- EZH2 (enhancer of zeste 2 polycomb repressive complex 2 subunit)
- FGFR1 (fibroblast growth factor receptor 1)
- GJB2 (gap junction protein beta 2)
- GLI1 (GLI family zinc finger 1)
- GTF2I (general transcription factor IIi)
- HRAS (HRas proto-oncogene, GTPase)
- INPPL1 (inositol polyphosphate phosphatase like 1)
- LIG4 (DNA ligase 4)
- LIMK1 (LIM domain kinase 1)
- LMX1B (LIM homeobox transcription factor 1 beta)
- MSX1 (msh homeobox 1)
- PPP1CB (protein phosphatase 1 catalytic subunit beta)
- RFC2 (replication factor C subunit 2)
- SMARCE1 (SWI/SNF related BAF chromatin remodeling complex subunit E1)
- TBX3 (T-box transcription factor 3)
- CLIP2 (CAP-Gly domain containing linker protein 2)
- SHOC2 (SHOC2 leucine rich repeat scaffold protein)
- EED (embryonic ectoderm development)
- BAZ1B (bromodomain adjacent to zinc finger domain 1B)
- TBX4 (T-box transcription factor 4)
- GTF2IRD1 (GTF2I repeat domain containing 1)
- GJB6 (gap junction protein beta 6)
- KDM1A (lysine demethylase 1A)
- SLC35D1 (solute carrier family 35 member D1)
- SUZ12 (SUZ12 polycomb repressive complex 2 subunit)
- TCTN3 (tectonic family member 3)
- TBL2 (transducin beta like 2)
- DYNC2LI1 (dynein cytoplasmic 2 light intermediate chain 1)
- RIPK4 (receptor interacting serine/threonine kinase 4)
- NSUN2 (NOP2/Sun RNA methyltransferase 2)
- NSD1 (nuclear receptor binding SET domain protein 1)
- NECTIN4 (nectin cell adhesion molecule 4)
- SHANK3 (SH3 and multiple ankyrin repeat domains 3)
- EVC2 (EvC ciliary complex subunit 2)
- EOGT (EGF domain specific O-linked N-acetylglucosamine transferase)
